Cell type: thoracic dorsal root ganglion Nav1.9 neuron, peripheral nervous system
Species: Homo sapiens
Database: Human Reference Atlas ASCT+B tables
Located in: Thoracic dorsal root ganglion
Organ: peripheral nervous system
References: Waxman (2014) http://dx.doi.org/10.1038/nn.3602; http://dx.doi.org/10.1038/nn.3602; Dib-Hajj (2002) http://dx.doi.org/10.1016/S0166-2236(02)02150-1; http://dx.doi.org/10.1016/S0166-2236(02)02150-1; Haberberger (2019) https://doi.org/10.3389/fncel.2019.00271

Protein markers (1):
- SCN11A (sodium voltage-gated channel alpha subunit 11)
